# cyclin E2-CDK2 complex (GO:0097135)

Organism: Homo sapiens
Source: miEAA, GO Annotations indirect mature

microRNAs (43):
hsa-miR-126-3p, hsa-miR-497-5p, hsa-miR-524-5p, hsa-miR-1257, hsa-miR-4524b-5p, hsa-miR-5197-5p, hsa-miR-200a-3p, hsa-miR-30b-5p, hsa-miR-577, hsa-miR-34a-5p, hsa-miR-3611, hsa-miR-16-5p, hsa-miR-646, hsa-miR-449b-5p, hsa-miR-4524a-5p, hsa-miR-449a, hsa-miR-424-5p, hsa-miR-219b-3p, hsa-miR-2115-3p, hsa-miR-32-5p, hsa-miR-503-5p, hsa-miR-200b-3p, hsa-miR-26a-5p, hsa-miR-144-5p, hsa-miR-195-5p,
hsa-miR-196a-5p, hsa-miR-15a-5p, hsa-miR-664b-5p, hsa-miR-26a-1-3p, hsa-miR-6069, hsa-miR-25-3p, hsa-miR-548au-3p, hsa-miR-6499-3p, hsa-miR-6504-3p, hsa-miR-520d-5p, hsa-miR-556-3p, hsa-miR-219a-2-3p, hsa-miR-34c-5p, hsa-miR-34b-5p, hsa-miR-6838-5p, hsa-miR-200c-3p, hsa-miR-30a-5p, hsa-miR-15b-5p
